Gene-disease associations from all sources, text mining included, DisGeNET
Organism: Homo sapiens
Each line gives the genes, then the name.

ACTC1 -> Atrial Septal Defect 5
TLL1 -> Atrial Septal Defect 6
CITED2, MYH6, ANKRD1 -> Atrial Septal Defect Sinus Venosus
NKX2-5 -> Atrial Septal Defect with Atrioventricular Conduction Defects
CCN1, NTF3 -> Atrial Septal Defect, Secundum Type
EMD, NPPA, TNNI3K -> Atrial arrhythmia
CALB2, GNAS, HCAR3 -> Atrial myxoma
PRKAR1A -> Atrial myxoma, familial
TTN, TTN-AS1 -> Atrial reentry tachycardia
ATP1A2, NKX2-5, F5, GATA4, VWF -> Atrial septal aneurysm
GATA4 -> Atrial septal defect 2
KRAS, COG1, ATP6V0A2 -> Atrial septal dilatation
NPPA, SCN5A -> Atrial standstill
HOXC13, MBTPS2, CYP27B1, VDR, GJB6 -> Atrichia
ATP12A, ATP4A -> Atrio-oesophageal fistula
CRELD1 -> Atrioventricular Septal Defect, Partial, with Heterotaxy Syndrome
NLRP6 -> Atrioventricular reciprocating tachycardia
GC -> Atrophia Maculosa Varioliformis Cutis, Familial
ERCC8, CSH1, CSH2, CYP19A1, HSPA9 -> Atrophic Vaginitis
TYMP, POLG, RRM2B -> Atrophic muscularis propria
IKBKG -> Atrophic, patchy alopecia
LRP1 -> Atrophoderma vermiculatum
C1R, C1S, CTSC -> Atrophy of alveolar ridges
GPT, CCL4, PPP1R15A -> Atrophy of liver
CACNA1F -> Atrophy of optic disc
KLK3, CLU, AMACR, RICTOR -> Atrophy of prostate
ALDH18A1, ADSS1, ANO5 -> Atrophy of quadriceps femoris muscle
NOX1, NOX4 -> Atrophy of seminal vesicle
ATN1, WDR81 -> Atrophy of the dentate nucleus
MIR146A -> Atrophy of thymus gland
LIFR, WNT10A, TG -> Atrophy of tongue papillae
CYP19A1 -> Atrophy of vagina
SLC9A3 -> Atrophy of vas deferens
AR -> Atrophy, Muscular, Spinobulbar
SYNE1 -> Atrophy/Degeneration affecting the central nervous system
TANGO2 -> Atrophy/Degeneration affecting the cerebrum
ADAR, ATP6, NUP62 -> Atrophy/Degeneration involving the caudate nucleus
POLG, TWNK -> Atrophy/Degeneration involving the spinal cord
CDH11, TRIO, KIAA1217 -> Attached earlobe
DMD -> Attention Deficit Hyper Activity
